Organism: Homo sapiens
Source: ChEA3 tissue library, prostate
Content: genes co-expressed with the factor in samples of this tissue

Co-expressed genes (300):
SAPCD2P2, KCTD9P6, OR1S2, OR9I1, POM121L10P, MTND4P18, RP11-182E14.1, RP11-5P18.3, CTC-499B15.1, OR7D4, SLC17A1, CASP3P1, RP13-395E19.4, RP11-56P9.11, RP11-769N21.2, RP11-1081L13.3, FMO11P, ELL2P3, VN1R10P, MAPK6P2, SINHCAFP2, OR2M3, RP11-241N4.2, RP11-795A2.3, RP11-756G12.1,
RP11-287F9.1, OR5AL2P, ADAM20P3, OR4V1P, SIGLEC30P, ECM1P1, GLRA4, HTR3D, ASH2LP1, RP11-622J9.1, RP11-362I1.2, SLC25A51P3, RCC2P3, SLC5A4P1, KRTAP4-8, CTB-186H2.2, RP5-947P14.2, TRAV7, KRTAP10-4, RP11-329N22.2, RP11-131J4.12, RP11-393N21.1, RP1-274L7.3, DEFB105B, PRSS59P,
RP11-312B18.1, RPL13AP, RP11-864G5.8, AC016700.4, AC011998.4, CTD-2613O8.1, KRT33B, RP11-434D2.11, LA16C-60G3.5, OR2H4P, SLC25A5P9, KATNBL1P5, OPALIN, RP1-232L24.4, KRTAP19-6, RP11-180I4.1, RP5-1119A7.11, RP11-432M8.10, AC005351.1, DNAJB8, RP11-266I3.9, RP11-146D12.5, DNTT, CTD-2593A12.4, SLC9B1P1,
PPP1R26P4, RP11-302K17.4, TRAV9-1, MTND6P25, RP1-249C1.1, SIGLECL1, WI2-88277B6.1, TRAJ20, AC008069.2, COX6CP4, GIP, RP11-231C14.8, MTCO3P40, RP11-348A7.1, IGLVV-66, CSN1S2AP, OR52B4, RP11-325K19.3, Z98941.1, RP11-1396O13.22, SOCS5P1, NUP210P1, TBC1D3P4, CDC50CP, CTB-179I1.2,
CCR12P, RP11-128A6.3, RP6-149D17.1, CH17-128G5.1, OR10Q2P, RP11-412B14.2, RP11-357J22.1, CCER1, ZNF92P1Y, TMEM235, GALNTL5, CNGA3, RP11-216N14.10, OR4F8P, ART2BP, RP11-24M17.5, RPP40P2, ABCB10P4, CTC-329H14.1, FAM25C, RP11-466J24.1, CTC-339O9.2, RP11-358N4.3, RP11-34H11.6, KYNUP2,
AC005822.1, OR4E1, OR4C13, RP5-859I17.3, OR2T7, PRM3, BASP1P1, RP11-366M4.18, RP11-719K4.3, CXorf51A, RP11-306I1.1, LCE1C, OR2H1, AMBN, LL22NC03-84E4.13, AC005008.3, RP11-96J19.1, GAST, LCE3E, AKAIN1, TMPOP1, VN2R3P, RP11-174E22.2, RPL19P18, RP6-186E3.1,
PRKACG, CHORDC2P, AC013269.5, RP1-20N18.10, RPS10P18, RP11-51L5.4, RP11-325M4.2, RP11-49I11.3, U66059.29, RP11-14J7.7, ELOCP12, ELOCP6, RPL32P33, AC144838.2, ANKRD30BP1, RP11-108N13.1, RP11-107C16.2, CTD-2343P13.1, RP11-321E2.8, RP11-560O20.1, OR5F2P, RP11-502M1.1, TBC1D3P2, CHCHD2P8, AC007394.3,
AC009091.1, RP11-434C1.6, BPIFC, RP11-339B21.8, MICOS10P2, KRT18P42, AC009133.22, ZNF444P1, KRT128P, RP11-883G10.1, AL590763.16, GZMB, AK6P2, MTND1P35, AC007136.1, RP11-524L6.3, KRT18P36, RPEP2, AC006326.3, PHB1P8, RPL31P40, OR9A3P, OTOP1, UBQLN4P2, OR9N1P,
ACTR3BP2, RP11-228G3.1, RAD23BP3, CTD-3141N22.1, MFRP, RPSAP57, ZNF971P, MTATP6P24, ASNSP3, KRT35, PRUNE1P1, RP11-345I18.6, RP11-60E8.3, MTCO2P20, SPATA31F3, RP11-122L4.2, OR8J2, RP5-901A4.5, RP11-339A11.1, STK25P1, MTCO3P1, CUL4AP1, OTOG, ITPRID1, SUB1P3,
OR7E23P, ADGRE3, MS4A5, CYP11B1, RP11-455J15.1, NPIPB1P, LKAAEAR1, GOLGA8G, USP17L17, OR7E158P, POU4F2, KRT18P2, NCAN, AC152010.1, VN1R64P, FAM47C, SLC17A6, OR10AE1P, AC004062.2, MESTP4, TRIM51JP, PRODH2, FAM209B, OR5D17P, RP11-476J6.1,
UBE2U, RP11-14I2.2, SSU72L2, OR6C5P, AC007790.4, BPIFB6, COL6A5, SLC22A12, SPATA31B1P, MTND4P21, EPB42, SCN10A, SLC25A3P1, AP001342.1, AC108059.4, MTCYBP22, OR8I1P, PCSK5, KRT77, RP11-632K21.7, CNOT4P1, HAUS1P3, AVP, LCE3D, RP11-404E12.1,
RP11-15E1.6, MTATP6P14, OR2AI1P, RP11-468N14.09, DEFB107B, KIF2B, NUTM1, GMFBP1, RP11-325O24.1, RP4-612C19.2, OR5I1, AL022397.1, OR9G9, RPL12P36, DPRX, SSU72L1, CTC-344H19.6, CIB3, CTSLP4, TEX55, CTC-507E2.2, VN1R8P, SPATA22, RPS3AP23, CTB-118P15.3

Transcription factor: OTX2 (orthodenticle homeobox 2)
